Organism: Homo sapiens
Source: Harmonizome dataset MiRTarBase microRNA Targets
Set type: microRNA
Association: target gene-microRNA associations from low-throughput or high-throughput microRNA targeting studies
Measurement: association by data aggregation

Genes (1):
- CDKN1A (cyclin dependent kinase inhibitor 1A)

Gene list: hsa-miR-639
microRNA 639. microRNAs (miRNAs) are short (20-24 nt) non-coding RNAs that are involved in post-transcriptional regulation of gene expression in multicellular organisms by affecting both the stability and translation of mRNAs. miRNAs are transcribed by RNA polymerase II as part of capped and polyadenylated primary transcripts (pri-miRNAs) that can be either protein-coding or non-coding. The primary transcript is cleaved by the Drosha ribonuclease III enzyme to produce an approximately 70-nt stem-loop precursor miRNA (pre-miRNA), which is further cleaved by the cytoplasmic Dicer ribonuclease to generate the mature miRNA and antisense miRNA star (miRNA*) products. The mature miRNA is incorporated into a RNA-induced silencing complex (RISC), which recognizes target mRNAs through imperfect base pairing with the miRNA and most commonly results in translational inhibition or destabilization of the target mRNA. The RefSeq represents the predicted microRNA stem-loop. [provided by RefSeq, Sep 2009] (NCBI Entrez Gene Database, 693224)
Link: http://mirtarbase.mbc.nctu.edu.tw/php/detail.php?mirtid=MIRT000580
